Relations of Homo sapiens DPM3 in MSigDB transcription factor motif sets, through Pathway Commons

DPM3 has its expression controlled by HNF1A.